# chromosomal region

Organism: Macaca mulatta
Source: Gene Ontology annotations
Aspect: cellular component
Further genes annotated only to more specific terms: 316
Evidence codes: IEA electronic annotation

Any subdivision of a chromosome along its length.

Genes annotated directly (1):
- SMC6 (structural maintenance of chromosomes 6): located in, IEA

Identifier: GO:0098687
Synonyms: chromosome region
Parent terms: is a cellular anatomical structure; part of chromosome
Child terms with annotated genes: chromosome, centromeric region (224); chromosome, telomeric region (104); chromosome, centromeric core domain (3)
